positive regulation of GTPase activity
Candida parapsilosis CDC317, Gene Ontology annotations

Any process that activates or increases the activity of a GTPase.

Identifier: GO:0043547
Synonyms: up regulation of GTPase activity; up-regulation of GTPase activity; upregulation of GTPase activity
Parent terms: is a regulation of GTPase activity; is a positive regulation of hydrolase activity
Aspect: biological process
Evidence codes: IEA electronic annotation

Genes annotated directly (3):
- BEM2 (Bem2p): acts upstream of or within, IEA
- GYP8 (Gyp8p): acts upstream of or within, IEA
- TSC2 (Tsc2p): acts upstream of or within, IEA
